# ZBTB8A (zinc finger and BTB domain containing 8A)

Organism: Homo sapiens
Source: ChEA3 tissue library, breast
Content: genes co-expressed with the factor in samples of this tissue

Co-expressed genes (300):
CEP43, LRCH3, CFAP74, CATIP, PDCD6IPP2, RP11-270M14.1, RP11-15G8.1, C15orf40, USP49, CMB9-22P13.1, NPFFR1, FER1L5, NMNAT1, PDZD7, ZNF383, ZNF554, NOS1, ZNF674, TMEM145, KCNA7, ZNF556, RNF222, CCDC200, GXYLT1P4, RP11-111M22.2,
KIAA0586, C2orf92, MOG, RP11-402K9.1, C2orf81, NOS2P3, PIWIL1, FADS6, LRRC57, ZNF20, CA5A, BOLL, DUX4L35, C5AR2, ZNF665, TCF23, ZBTB3, RFX4, ZBTB8B, TCEANC2, EFCAB14P1, SLC35E3, RP11-648O15.1, LRP2BP, DUX4L26,
GEMIN6, ABHD12B, DUX4L34, CLVS1, WDR93, ZNF793, TRIM7, RPS6KA5, DRAXIN, RGS8, SCTR, SCAI, JAKMIP2, CICP26, ADRB3, B3GNT6, MGC2752, ZNF713, MORN3, YIPF4, LIPT1, AARS1P1, HYKK, CHST12, ST7L,
DUX4L17, PPP2R3B, RP11-176H8.1, LRTOMT, METTL2B, ZNF765, DNAH9, PLA2G5, CCDC62, CA10, RBM22P5, ZNF850, ATP1A4, CHST6, OLA1P3, LAIR1, SIRT5, HAP1, DLGAP3, POM121L7P, KRI1, LIN28AP2, ATG14, ZNF283, IZUMO1,
HINFP, ART4, RP11-147K6.1, CCER1, AC027612.1, LRRC74B, AC110926.4, PSPN, WDR31, LL22NC03-48A11.14, GABPB2, RP11-486E2.1, KY, MTFMT, KCTD19, SAG, CCT8L1P, ZNF716, HMGN1P32, AC005034.2, CTD-2521M24.4, LINC03041, SPAG11A, AP4S1, FTLP10,
OR4A15, SLC22A13, NANOG, TRPC7, RP11-266I3.1, RP11-314N2.2, ZNF835, OR10AH1P, RP11-192B18.1, RP11-26C10.1, PKD1L2, AMMECR1LP1, NYAP2, BECN2, ZNF766, DUX4L27, SLC17A8, SLC25A3P1, ZNF506, SLC25A6P5, WIZP1, GPR82, CTC-425K20.1, RP11-188C12.2, LL22NC03-22A12.9,
RP1-102E24.6, MTND6P19, RP11-560A7.1, FAAP24, SLC13A4, RP11-211N8.6, AC008746.10, GS1-466O4.3, CCT8L2, RP11-196G18.1, UGT1A13P, DUX4L37, CLCNKB, RP11-312J18.7, RP11-182E14.1, SNX31, RESP18, RP11-452D2.1, SMIM8, TBCCD1, CICP5, RP11-339B21.8, RP11-2I17.1, AC009892.2, ZNF891,
OR6K6, AC008268.2, CIMAP1D, RCC2P8, KRTAP9-7, RP11-162O12.1, MPLKIP, RP11-12P19.2, CEACAM16, NOP56P2, ECM1P1, AC068042.1, CTD-2533K21.2, TRMT9B, RP11-124D2.7, RP11-541H12.1, SOCS2P1, AC005255.5, HAUS8P1, OR4C3, UNC93B8, OR4C45, H2BW2, NT5C1A, SDCBP2P1,
DAPK2, GU182352.1, RP11-815I9.3, CTD-3187F8.12, MTCYBP19, RP1-48J14.1, RNF125, KRT8P27, SLC10A2, ANOS2P, FKBP4P2, BEND5, PRSS46P, STK25P1, ZNF90P3, RP11-166N6.1, IGLVIVOR22-2, RP11-174E22.2, ATP5PBP6, XPNPEP3, ASPG, RP11-552O4.2, MTO1, ST13P11, EFCAB11,
MS4A10, NANOGP7, RP11-322N21.2, PVALEF, RP11-339B9.1, OR3A3, RP11-81A22.5, ST6GALNAC6, CT47A6, CEACAM21, ZNF829, IDO2, RP11-718M20.5, PLEKHG5, HMGN2P28, OR6Q1, FDPSP8, TLCD3B, AC008694.3, ASB18, RP13-177J6.3, CASP16P, ACBD7, GTF2IRD2, SLC26A8,
RP11-235P11.1, ATCAY, RP11-66N11.6, CABP2, MTND2P12, CTC-339O9.2, CD209, PRDX2P1, FRRS1L, ACE3P, CRPPA, ZNF347, TMEM192, ARMC9, RP1-296G17.3, TSPAN10, CFAP97D1, RPS4XP1, WHAMM, CAV3, MRLN, ASPA, RP11-106M3.2, LRRC2, OPA3,
AC156455.2, RP11-342F21.1, RP13-254B10.1, FAM227B, OR51E2, REN, UNC93B2, BNIP3P28, AC016712.1, PCDHGA5, AS3MT, TMEM236, CRX, PHF2P2, ADGRA1, KCP, RP11-231I13.2, HLA-DQB3, OR7D2, DUX4L46, FRMPD1, OR7E46P, MCF2L2, RFTN2, ZNF8
